# phosphoanandamide dephosphorylation

Organism: Gallus gallus
Source: Gene Ontology annotations
Aspect: biological process
Evidence codes: IEA electronic annotation

The process of removing one or more phosphate groups from a phosphorylated anandamide.

Genes annotated directly (1):
- PTPN22 (protein tyrosine phosphatase non-receptor type 22): involved in, IEA

Identifier: GO:0035644
Parent terms: is a dephosphorylation
